Organism: Gallus gallus
Source: Gene Ontology annotations
Aspect: molecular function
Evidence codes: IEA electronic annotation; ISS sequence or structural similarity

Genes annotated directly (2):
- DNTT (DNA nucleotidylexotransferase): enables, IEA; ISS
- PRIMPOL: enables, ISS; IEA

Genes annotated directly: enables, IEA (5):
- POLB
- LOC107052718 (endogenous retrovirus group K member 11 Pol protein)
- POLG
- POLL
- REV1

Further genes annotated to more specific terms (125):
- A0A3Q2UC66
- A0A3Q2UIC2
- A0A3Q2UPW6
- A0A3Q3A7P9
- A0A8V0WZG5
- A0A8V0X0A7
- A0A8V0X1Q9
- A0A8V0X4S9
- A0A8V0X4T8
- A0A8V0X5M5
- A0A8V0X5X9
- A0A8V0X645
- A0A8V0X6B7
- A0A8V0X6E3
- A0A8V0X712
- A0A8V0X900
- A0A8V0XDV3
- A0A8V0XFW7
- A0A8V0XHQ0
- A0A8V0XIR6
- A0A8V0XIV5
- A0A8V0XJ57
- A0A8V0XJ92
- A0A8V0XLS0
- A0A8V0XM72
- A0A8V0XNF0
- A0A8V0XQW6
- A0A8V0XSC3
- A0A8V0XSX5
- A0A8V0XT59
- A0A8V0XT67
- A0A8V0XTV7
- A0A8V0XU25
- A0A8V0XUQ8
- A0A8V0XUS9
- A0A8V0XVL7
- A0A8V0XW86
- A0A8V0XWV7
- A0A8V0XX97
- A0A8V0XXE2
- A0A8V0XYS0
- A0A8V0XYS6
- A0A8V0XZ87
- A0A8V0XZB9
- A0A8V0XZV9
- A0A8V0Y058
- A0A8V0Y0T7
- A0A8V0Y114
- A0A8V0Y1X7
- A0A8V0Y2K9
- A0A8V0Y3V3
- A0A8V0Y419
- A0A8V0Y8C3
- A0A8V0Y8J2
- A0A8V0Y990
- A0A8V0Y9F3
- A0A8V0Y9Z3
- A0A8V0YA78
- A0A8V0YA88
- A0A8V0YBF1
- A0A8V0YDQ5
- A0A8V0YEQ8
- A0A8V0YET1
- A0A8V0YEU5
- A0A8V0YEU7
- A0A8V0YEY6
- A0A8V0YFA1
- A0A8V0YFZ5
- A0A8V0YG44
- A0A8V0YI70
- A0A8V0YIQ4
- A0A8V0YIX1
- A0A8V0YJC3
- A0A8V0YKF4
- A0A8V0YKI3
- A0A8V0YL38
- A0A8V0YLT9
- A0A8V0YLW0
- A0A8V0YME6
- A0A8V0YMG2
- A0A8V0YNK3
- A0A8V0YNX5
- A0A8V0YQW0
- A0A8V0YQY6
- A0A8V0YRP7
- A0A8V0YTQ0
- A0A8V0Z7W3
- A0A8V0Z880
- A0A8V0ZAU2
- A0A8V0ZH10
- A0A8V0ZIJ1
- A0A8V0ZN40
- A0A8V0ZP17
- A0A8V0ZRF6
- A0A8V0ZRZ0
- A0A8V0ZSY6
- A0A8V0ZUX4
- A0A8V0ZV91
- A0A8V1A1B0
- A0A8V1A2Z1
- A0A8V1A6P0
- A0A8V1AAV0
- DKC1 (dyskerin pseudouridine synthase 1)
- LOC112530482 (uncharacterized LOC112530482)
- LOC121107320 (endogenous retrovirus group K member 10 Gag polyprotein-like)
- LOC121108214 (uncharacterized LOC121108214)
- LOC121109412 (endogenous retrovirus group K member 25 Pol protein-like)
- LOC121110417 (uncharacterized LOC121110417)
- LOC770705 (envelope glycoprotein gp95-like)
- POLA1
- POLD1
- POLD3
- POLD4
- POLE
- POLG2
- POLH
- POLK
- POLN
- POLQ
- PTGES3 (prostaglandin E synthase 3)
- REV3L
- RPP40 (ribonuclease P/MRP subunit p40)
- TERF1 (telomeric repeat binding factor 1)
- TERF2 (telomeric repeat binding factor 2)
- TERT (telomerase reverse transcriptase)

GO term: DNA polymerase activity
Catalysis of the reaction: a 2'-deoxyribonucleoside 5'-triphosphate + DNA(n) = diphosphate + DNA(n+1).
Identifier: GO:0034061
Parent terms: is a nucleotidyltransferase activity; is a catalytic activity, acting on DNA
Child terms with annotated genes: DNA-directed DNA polymerase activity (125); DNA nucleotidylexotransferase activity (1); RNA-directed DNA polymerase activity (116)
